PD178812
Homo sapiens, Probes & Drugs

Targets (4):
- SLC6A3 (solute carrier family 6 member 3): cellular pActivity 4.62
- SLC6A2 (solute carrier family 6 member 2): cellular pActivity 4.98
- SLC6A4 (solute carrier family 6 member 4): cellular pActivity 7.96
- KCNH2 (potassium voltage-gated channel subfamily H member 2): cellular pActivity 5.07
